Organism: Homo sapiens
Source: Enrichr library lncHUB lncRNA Co-Expression
Set type: genes whose expression correlates most with the named gene across public RNA-seq samples
Resource: https://amp.pharm.mssm.edu/lnchub/

Genes (100):
- ADGRE2 (adhesion G protein-coupled receptor E2)
- ARMH1 (armadillo like helical domain containing 1)
- ARRDC5 (arrestin domain containing 5)
- ATG16L2 (autophagy related 16 like 2)
- ATP8B4 (ATPase phospholipid transporting 8B4 (putative))
- BAHCC1 (BAH domain and coiled-coil containing 1)
- BIN2 (bridging integrator 2)
- BORCS8-MEF2B (BORCS8-MEF2B readthrough)
- BTK (Bruton tyrosine kinase)
- C11orf21 (chromosome 11 open reading frame 21)
- C1QTNF4 (C1q and TNF related 4)
- CARD8 (caspase recruitment domain family member 8)
- CCDC200 (coiled-coil domain containing 200)
- CD180 (CD180 molecule)
- CD27 (CD27 molecule)
- CD33 (CD33 molecule)
- CD83 (CD83 molecule)
- CD96 (CD96 molecule)
- CDK6 (cyclin dependent kinase 6)
- CNTRL (centriolin)
- CSF3R (colony stimulating factor 3 receptor)
- CTSW (cathepsin W)
- DEFA5 (defensin alpha 5)
- DEFA6 (defensin alpha 6)
- DOCK2 (dedicator of cytokinesis 2)
- DOK3 (docking protein 3)
- EAF2 (ELL associated factor 2)
- FAM186B (family with sequence similarity 186 member B)
- FCRL3 (Fc receptor like 3)
- FGF4 (fibroblast growth factor 4)
- FLI1 (Fli-1 proto-oncogene, ETS transcription factor)
- GAB3 (GRB2 associated binding protein 3)
- GAPT (GRB2 binding adaptor protein, transmembrane)
- GOLGA8H (golgin A8 family member H)
- GOLGA8K (golgin A8 family member K)
- GOLGA8N (golgin A8 family member N)
- GOLGA8O (golgin A8 family member O)
- GOLGA8Q (golgin A8 family member Q)
- GOLGA8R (golgin A8 family member R)
- GPR174 (G protein-coupled receptor 174)
- GPR18 (G protein-coupled receptor 18)
- GRK2 (G protein-coupled receptor kinase 2)
- HCST (hematopoietic cell signal transducer)
- HSH2D (hematopoietic SH2 domain containing)
- ICAM3 (intercellular adhesion molecule 3)
- IKZF1 (IKAROS family zinc finger 1)
- INPP5D (inositol polyphosphate-5-phosphatase D)
- ITGA4 (integrin subunit alpha 4)
- LAT2 (linker for activation of T cells family member 2)
- LINGO3 (leucine rich repeat and Ig domain containing 3)
- LIPI (lipase I)
- LPAR4 (lysophosphatidic acid receptor 4)
- LYL1 (LYL1 basic helix-loop-helix family member)
- MACROH2A1 (macroH2A.1 histone)
- MEF2B (myocyte enhancer factor 2B)
- MPO (myeloperoxidase)
- NCF4 (neutrophil cytosolic factor 4)
- NCKAP1L (NCK associated protein 1 like)
- NFE2 (nuclear factor, erythroid 2)
- NUTM2G (NUT family member 2G)
- OR8D4 (olfactory receptor family 8 subfamily D member 4)
- OVOL3 (ovo like zinc finger 3)
- P2RX1 (purinergic receptor P2X 1)
- P2RY8 (P2Y receptor family member 8)
- PARVG (parvin gamma)
- PIK3CG (phosphatidylinositol-4,5-bisphosphate 3-kinase catalytic subunit gamma)
- PIK3R6 (phosphoinositide-3-kinase regulatory subunit 6)
- POU2AF2 (POU class 2 homeobox associating factor 2)
- PRAM1 (PML-RARA regulated adaptor molecule 1)
- PRG2 (proteoglycan 2, pro eosinophil major basic protein)
- PRKCB (protein kinase C beta)
- PRSS57 (serine protease 57)
- PTPN7 (protein tyrosine phosphatase non-receptor type 7)
- PTPRCAP (protein tyrosine phosphatase receptor type C associated protein)
- PTX4 (pentraxin 4)
- RAB37 (RAB37, member RAS oncogene family)
- RAB44 (RAB44, member RAS oncogene family)
- RASAL3 (RAS protein activator like 3)
- RASGRP2 (RAS guanyl releasing protein 2)
- RGS18 (regulator of G protein signaling 18)
- S100Z (S100 calcium binding protein Z)
- SERPINA9 (serpin family A member 9)
- SLC22A16 (solute carrier family 22 member 16)
- SMYD3 (SET and MYND domain containing 3)
- SPATC1 (spermatogenesis and centriole associated 1)
- SPDYE21 (speedy/RINGO cell cycle regulator family member E21)
- SPDYE3 (speedy/RINGO cell cycle regulator family member E3)
- SPDYE6 (speedy/RINGO cell cycle regulator family member E6)
- SPDYE8 (speedy/RINGO cell cycle regulator family member E8)
- SPDYE9 (speedy/RINGO cell cycle regulator family member E9)
- SPMIP7 (sperm microtubule inner protein 7)
- SPN (sialophorin)
- STAG3 (STAG3 cohesin complex component)
- TEC (tec protein tyrosine kinase)
- TMED8 (transmembrane p24 trafficking protein family member 8)
- TSPAN16 (tetraspanin 16)
- TSPAN32 (tetraspanin 32)
- VAV1 (vav guanine nucleotide exchange factor 1)
- VSTM1 (V-set and transmembrane domain containing 1)
- WAS (WASP actin nucleation promoting factor)

Gene list: LINC00700
